Organism: Rattus norvegicus
Source: Gene Ontology annotations
Aspect: molecular function
Evidence codes: IBA biological aspect of ancestor; IEA electronic annotation; ISO sequence orthology; NAS non-traceable author statement

Genes annotated directly (1):
- Nags (N-acetylglutamate synthase): enables, NAS PMID:2244909; IBA; IEA; ISO

GO term: L-glutamate N-acetyltransferase activity, acting on acetyl-CoA as donor
Catalysis of the reaction: L-glutamate + acetyl-CoA = N-acetyl-L-glutamate + CoA + H+.
Identifier: GO:0004042
Synonyms: acetyl-CoA:L-glutamate N-acetyltransferase activity
Parent terms: is a L-amino-acid N-acetyltransferase activity
